Hypoplastic fifth fingernail
Homo sapiens, Human Phenotype Ontology gene annotations

A nail of the fifth finger that is diminished in length and width, i.e., underdeveloped nail of little finger.

Identifier: HP:0008398
Synonyms: Underdeveloped fifth fingernail; Underdeveloped fingernail of little finger; Underdeveloped fingernail of pinkie finger; Underdeveloped fingernail of pinky finger
Parent terms: is a Hypoplastic fingernail

Genes with this phenotype in their diseases (14):
- SMARCC2 (SWI/SNF related BAF chromatin remodeling complex subunit C2): Coffin-Siris syndrome (ORPHA:1465, frequent)
- SOX11 (SRY-box transcription factor 11): Coffin-Siris syndrome (ORPHA:1465, frequent); intellectual developmental disorder with microcephaly and with or without ocular malformations or hypogonadotropic hypogonadism (OMIM:615866, 2/2)
- PIGF (phosphatidylinositol glycan anchor biosynthesis class F): onychodystrophy, osteodystrophy, impaired intellectual development, and seizures syndrome (OMIM:619356, 2/2)
- RBPJ (recombination signal binding protein for immunoglobulin kappa J region): Adams-Oliver syndrome 3 (OMIM:614814, 1/6)
- SMARCB1 (SWI/SNF related BAF chromatin remodeling complex subunit B1): Coffin-Siris syndrome (ORPHA:1465, frequent)
- SMARCA4 (SWI/SNF related BAF chromatin remodeling complex subunit ATPase 4): Coffin-Siris syndrome (ORPHA:1465, frequent)
- SOX4 (SRY-box transcription factor 4): Coffin-Siris syndrome (ORPHA:1465, frequent)
- ARID1B (AT-rich interaction domain 1B): Coffin-Siris syndrome (ORPHA:1465, frequent); Coffin-Siris syndrome 1 (OMIM:135900)
- PGAP2 (post-GPI attachment to proteins 2): hyperphosphatasia with impaired intellectual development syndrome 3 (OMIM:614207, 1/2)
- SMARCD1 (SWI/SNF related BAF chromatin remodeling complex subunit D1): Coffin-Siris syndrome (ORPHA:1465, frequent)
- SMARCE1 (SWI/SNF related BAF chromatin remodeling complex subunit E1): Coffin-Siris syndrome (ORPHA:1465, frequent)
- DPF2 (double PHD fingers 2): Coffin-Siris syndrome (ORPHA:1465, frequent)
- ARID2 (AT-rich interaction domain 2): Coffin-Siris syndrome (ORPHA:1465, frequent); Coffin-Siris syndrome 6 (OMIM:617808, 1/1)
- ARID1A (AT-rich interaction domain 1A): Coffin-Siris syndrome (ORPHA:1465, frequent)
